microRNA set: maintenance of protein location in nucleus (GO:0051457)
Species: Mus musculus
Database: miEAA, GO Annotations indirect mature

microRNAs (45):
mmu-miR-5098, mmu-miR-532-5p, mmu-miR-466l-5p, mmu-miR-362-5p, mmu-miR-466i-5p, mmu-miR-290a-5p, mmu-miR-24-3p, mmu-miR-425-5p, mmu-miR-223-3p, mmu-miR-466p-5p, mmu-miR-511-5p, mmu-miR-804, mmu-miR-3089-5p, mmu-miR-706, mmu-miR-1933-5p, mmu-miR-665-3p, mmu-miR-5135, mmu-miR-298-5p, mmu-miR-466k, mmu-miR-7b-5p, mmu-miR-599, mmu-miR-124-3p, mmu-miR-709, mmu-miR-292a-5p, mmu-miR-195a-5p,
mmu-miR-511-3p, mmu-miR-1970, mmu-miR-15b-5p, mmu-miR-1198-5p, mmu-miR-323-3p, mmu-miR-322-5p, mmu-miR-1187, mmu-miR-1199-5p, mmu-miR-3073a-3p, mmu-miR-466d-5p, mmu-miR-30e-5p, mmu-miR-764-3p, mmu-miR-466e-5p, mmu-miR-466a-5p, mmu-miR-34b-5p, mmu-miR-136-5p, mmu-miR-1195, mmu-miR-16-5p, mmu-miR-433-3p, mmu-miR-340-5p
